Compound: Kinome_285
Species: Homo sapiens
Database: DSigDB
Evidence: kinase inhibitor profiling, Roche panel

Targets (2):
- CLK4 (CDC like kinase 4): Ki 3.16228 nM
- PRKACA (protein kinase cAMP-activated catalytic subunit alpha): Ki 12.5893 nM
